Organism: Homo sapiens
Source: ChEA3 tissue library, breast
Content: genes co-expressed with the factor in samples of this tissue

Co-expressed genes (300):
ZNF311, HNRNPH1, ERMARD, MLPH, ZBED8, ZNF700, RP11-488L18.4, MSANTD2, ZNF443, NBPF15, ANAPC4, CFAP44, CMTR1, NUP85, TIA1, PAXBP1, VCPKMT, KHDC4, CCNT2, FASTKD3, RAD17, FAM111A, RGL2, ZNF146, ZC3H11A,
CHTOP, ZNF239, PCMTD2, ZSCAN21, RPS18, NSUN7, DPH7, BUB3, VPS45, VPS52, DDX42, DHX15, ZDHHC6, PRPF39, ZSCAN26, TRIM27, ZFP62, ZNF322, ENOPH1, CALM2, REV1, SRSF1, RBM39, NFYA, CHST10,
ICA1, SLC25A14, FKBPL, XPO1, RANBP9, KLHDC2, GLO1, PSMG2, ZKSCAN4, TAF7, ZKSCAN8, KMT5B, PFDN6, ZSCAN32, SUPT7L, PGBD1, PRPF3, TAF11, SRP9, SMN2, NSD2, STK36, MTNAP1, NIF3L1, PPIL1,
ZNF823, ZNF337, SF3B1, ZNF263, ORMDL1, ZNF449, CYP2R1, PPWD1, SS18L1, BOD1, RP11-159D12.5, ZNF691, NAIP, SNRPC, OGA, PUM2, FSIP1, NUP54, MSH2, LGALS8, MSL3B, ZNF227, PIGC, PHF10, ZNF518A,
ZNF514, CLIC1, SRPK1, POLE2, ZBTB9, GORAB, PARP2, UTP18, DYNLT2, CLK2, NUDCD1, DNA2, ZNF140, HNRNPA1P16, EXOC1, RAB5A, C2CD5, RRP36, OCRL, RPS3A, ZNF32, TBCC, ETAA1, GLE1, MTERF2,
CHKA, UBE2E1, KIFC1, DCUN1D4, AL513523.1, AL513523.2, TIMCC, COMMD10, HARS2, TRIM39, SMARCAD1, ZNF184, HNRNPU, MTMR4, CPSF7, SLF2, ZNF627, E2F7, DHX16, PSPC1, PSMD10, HYLS1, FANCG, RP3-395C13.1, RPS10,
AC009237.11, ANAPC7, MIER3, MYB, PDIK1L, DUSP12, PLK4, MTERF3, POC5, MNAT1, PTRH2, POLI, TAF1B, WHR1, BORA, NUP153, SUCO, ERCC6L, ERH, ZNF251, CFL1P5, SMIM13, POGZ, FANCL, TDP2,
EZH2, ZNF887P, CUL3, MCM3, LSM14B, R3HCC1L, ZNF204P, ABCA11P, SOCS4, MAPK14, TBCE, DCAF8, ZNF354A, CDK5RAP3, ARMCX5, MAP10, ZNF84, HMGN1, SHTN1, RAD18, TMPO, ANKRD13C, POLR3C, MKS1, HMGN4,
TADA1, MIS12, RBM12B, ZNF76, GOLGA8A, PAIP1, MINDY3, ZNF484, MSH5-SAPCD1, IMMT, CENPQ, WDR83OS, DHX40, RP11-496H1.1, DONSON, EIF2B5, YAE1, DMTF1, MORF4L2, ARPC3, NFE2L3P1, PHOSPHO2, CHRNA9, TOMM6, AGAP6,
COPB1, MATR3, LRR1, MARCHF7, SLC25A36, ZBTB26, DNAJC9, PRDX3, PIP5K1A, BTF3, RP13-104F24.1, ZNF174, TSTD2, ACBD6, PTPDC1, PRIM2, ZNF75D, PPP6R3, FIGNL1, HNRNPC, WDR35, COIL, CENPU, ZNF799, TIGD7,
PI4K2B, PRP4K, TRMT13, CDH12P2, XRCC5, C4orf46, KANSL2, DLGAP5, KLHDC3, POTEKP, CDCA7L, CPSF6, CNOT11, PILRB, TRIM60P18, DDX39B, SFPQ, LIG1, NUF2, CPAP, PDCL3, COG3, MOSPD1, PRMT5, MOAP1,
METTL18, POLG2, BRD8, BYSL, LYSET, OSBPL9, CNOT8, AC084219.2, KIF22, CCT8, PPP2R5D, TARBP2, GALNT7, ZNF182, CREBZF, THOC1, TTC13, XPO5, USP40, UBR2, SASS6, DRC4, OXSM, CSTF2, ELP1

Transcription factor: ZSCAN9 (zinc finger and SCAN domain containing 9)
